L-asparagine catabolic process
Homo sapiens, Gene Ontology annotations

The chemical reactions and pathways resulting in the breakdown of L-asparagine.

Identifier: GO:0006530
Synonyms: asparagine breakdown; asparagine catabolism; asparagine degradation
Parent terms: is a amino acid catabolic process; is a proteinogenic amino acid catabolic process
Aspect: biological process
Evidence codes: IBA biological aspect of ancestor; ISS sequence or structural similarity

Genes annotated directly (1):
- ASRGL1 (asparaginase and isoaspartyl peptidase 1): involved in, ISS; IBA
